Set: abnormal response to injury
Species: Mus musculus (genes given as human orthologs)
Database: Harmonizome dataset MPO Gene-Phenotype Associations
Description: anomaly in the body's reaction to trauma, especially that by physical means (Mammalian Phenotype Ontology, MP_0005164)
Link: http://www.informatics.jax.org/searches/Phat.cgi?id=MP:0005164
Set type: phenotype
Association: gene-phenotype associations from phenotyping studies of knockout mice
Measurement: association by various assays depending on phenotype

Genes (405):
MAPK9, CX3CL1, MYL2, JUND, CR1L, CCR5, DDR2, TIRAP, UCP2, TFF2, HPRT1, MAPK8IP1, TIMP3, CXCR2, F11, MAOA, MPO, RRAS, CDKN1A, UHMK1, FOLH1, ADORA1, INPP5F, GSN, SDC1,
KLF5, NEK6, PANX1, CAMK2D, POPDC1, DCR, NPR1, LDB3, ROCK1, FBLN5, SIRT7, LBP, MAP3K5, BIRC5, ENTPD1, MYBPC3, HYOU1, F12, STUB1, BNC1, PPARG, RDH13, THBS4, ERFE, CPB2,
MAP3K12, AEBP1, IL1RN, ARHGAP1, MAPK14, BECN1, C3, WDR83, SOCS1, TIMP4, LGALS3, AIFM1, CHST14, LEPR, VEGFB, TP63, SERPIND1, SMAD3, BUB1B, TLR4, GPR180, LTA, CSRP2, BACH1, DACT3,
HRC, FAH, RAF1, ZEB1, HSPA5, SERPINE1, WWTR1, ASPH, THBS2, TNF, GATA4, PLA2G5, CEACAM1, CFP, CCL13, CD2AP, ABRA, SLC22A4, TICAM1, BNIP3, MMP13, PLG, PLEC, ABCB10, GFAP,
PPARD, MIR143, MLKL, CAMK2A, OMG, PTGER2, FHL1, ADIPOQ, ADORA2A, CNR1, LUM, SUCO, GLRX3, GDF15, OLR1, ADORA3, AQP4, TFF3, APOA1, AGER, PLD1, RTN4R, FGA, CCN1, PRMT2,
APOE, MGMT, TGFB1, ACE, AGTR2, CEBPD, RCAN1, FPR2, F2RL1, MMP7, CACNA1A, CLIC4, PRKCD, HERPUD1, TXNIP, PENK, NFATC3, COL9A1, CD40LG, TMBIM6, CDKN1B, NRIP1, AHR, MAP3K2, PARP1,
CAPN8, GAB1, CAMK2G, NAMPT, RPS6KA2, RFX4, CAVIN4, PPIF, GJA5, GRK5, CHRNB2, VWF, MEP1B, ARPC3, CD36, CSRP1, IL1B, EPAS1, GPX3, MDK, TRPV1, IL13, CD1D, ESR2, MGAT5B,
IGHM, HSPB1, EGR1, SLC8A3, NT5E, SLC9A1, PPP3CB, CSRP3, GSK3B, GJA1, CAPN9, PLA2G4A, PRKAR1A, ADORA2B, POPDC2, MMP11, FLII, CCR1, STMN1, CP, HMOX1, NPAS2, SSPN, SERPINE2, REG1B,
MAPK8, GJB3, HSPA1B, CD300A, PRKCH, CXCR3, DAPK1, TGM2, VTN, MYD88, PLCE1, SORL1, PANX2, NOX4, G6PD, NOS3, UACA, B4GALT1, EGLN1, THBD, PRKCB, FAIM2, NOS2, MAPKAPK2, GRN,
CD55, IL1R1, APEX1, SPP1, NDRG4, ITGB3, MMP3, PLAU, ABHD2, SDC4, KDR, NBEAL2, CD300LB, CGN, ITGB1BP2, CNN1, NCF1, SSTR2, IL6R, PGR, RYR2, MIR22, NOL3, CAV1, F3,
MMP2, PSPN, BBC3, CCM2L, JDP2, DAAM1, IL10, POSTN, ITGA1, ITGAM, CYSLTR2, SOD3, PPARGC1A, CX3CR1, LIMS2, CCN3, LPP, GNRHR, DLC1, F9, CD274, CR2, SKP2, TRPM2, LITAF,
MAPK1, NGFR, ESR1, IER3, VIL1, CST3, SORBS3, IFNG, TRPV4, GRID2, FGF2, SNTA1, CAMTA2, SFRP2, DDIT3, GRM1, NLRP6, SFTPB, PRKCE, AIMP1, ATP2A2, PTGS2, TIMP1, PLA2G10, FCMR,
FCER1G, PTEN, NLRP1, FN1, FLT1, GIPC1, GLP1R, IL22, IFI27, PRSS8, RASSF1, THBS1, YWHAQ, NOTCH3, MYOZ2, PPARA, SOD1, CASQ2, COL1A1, TSC2, CNN2, CD19, NONO, SCPEP1, BMAL1,
IL18, GPR22, TCAP, CCR2, NCOA6, KLHL20, LEP, TREM1, F2R, PRKN, ITPRIP, PLAT, IL6, ANXA1, MMP9, ELN, KIT, PPM1A, C5, DUSP6, TLR2, PDGFRB, TGFBR1, PGF, DACT2,
STAT1, SCARB1, UNG, PRKCA, F13A1, MASP2, KCNK2, PPBP, CLOCK, APOD, MAP3K1, IL4, DST, IRS1, MYLK, TP53, PTGS1, NEIL3, ITGB6, CD44, NFE2L2, RNLS, CNTF, SPARC, MYC,
RETNLB, COL13A1, CD40, CTNNB1, STIP1, NOS1, IL27RA, OLFM1, APLN, FASLG, C6, RAC2, TLR3, MYLK3, KCNN4, STIM2, BID, SLPI, SLC34A2, IRF1, GPX1, MYH11, KRT6B, FCGR3A, EPPK1,
LIF, IRS2, HABP2, KLF15, AK1
